Organism: Homo sapiens
Source: ChEA3 tissue library, pancreas
Content: genes co-expressed with the factor in samples of this tissue

Co-expressed genes (300):
RP11-846F4.6, RP11-340M11.1, CYP4F34P, IGLV3-12, CNOT2, RHOT1P3, CPSF6, MBD6, C3orf36, CCL3P1, TRBJ1-3, C1GALT1P1, TMC8, MTCO1P2, SIRPG, CYP4F24P, DTX3, LRRC30, UBL5P3, CD19, FCRL1, TBC1D27P, CARMIL2, CR2, TLR9,
TBC1D10C, TRAJ7, IL7R, UCN2, ITGAL, HLA-DQA2, RASGRP2, DPEP2, RP11-402J7.2, CCR7, FCMR, RP11-108N13.1, TRAJ45, MICAL1, MTND4LP30, DMAC2L, TRAJ16, PARVG, CCL19, RP11-564A8.8, CYP4F23P, CPAMD8, RP11-553L6.3, RASAL3, MFAP1P1,
MS4A1, TRAJ32, ARHGAP4, TRAJ2, KCNAB2, TRAJ1, AP1G2, FCRLA, WBP1LP1, VAMP1, MBD3L3, EVL, CH17-8C20.5, BLK, HLA-DOB, PLA2G3, FCRL2, SEPTIN1, TRAJ44, NLRC5, ACAP1, CD6, SEC31B, HLA-DMB, FHAD1,
IGHJ2P, TYK2, PDCD1, CYP4F29P, CD1C, TRAF1, TRAJ42, HLA-DOA, MRPS17P5, PLCB2, TRAJ6, JAK3, MAP4K1, IL10RA, NAPSB, WDR6, LY6G5B, COL7A1, RP11-481L19.3, TSPAN32, CORO1A, TRGV1, WDFY4, NISCH, ANKRD20A9P,
PTPN7, OR52N4, DENND1C, DNHD1, PRSS45P, HLA-DMA, ADCY10P1, PLA2G2D, AQP6, LYZ, CLEC2D, FCRL3, PZP, DRD2, NEMF, CD27, SUMO4, CYP4F35P, RPL32P1, FGD2, UBA7, CD22, KRT8P35, ITGAX, LENG8,
ITGB7, RP4-801G22.2, CD3E, SLCO2A1, MTND5P11, AC017035.2, CYBC1, VDAC2P2, XXBAC-BCX105D18.9, IGHM, NUP107, AC255093.1, IGHV7-27, MTCO1P12, CIITA, PHYKPL, TTLL3, CYP4A27P, TRAJ37, BTBD6P1, MTATP6P1, EPHA8, ZNF589, QTRT1, SDR39U1,
NXF1, ATXN2L, UBAP1L, TLR10, IL2RA, PATL2, OR6L2P, VASH1, MADCAM1, KDM5D, KRT8P39, CXCL13, PTPRB, TRIM17, LY9, RAB3IP, TNFRSF25, SIN3B, OR2T29, CCL22, FP325331.1, LCK, IL17REL, NLRC3, ZBTB40,
RPS26P45, NECAB2, FCHSD1, HLA-DQB1, ARHGEF25, GRAPL, TRBV23-1, LILRB1, ATG16L2, GABBR1, ITFG2, TRAJ38, RP11-949J7.8, CCDC88B, RP11-484D2.3, AGRP, KIF4CP, AC069513.1, PAPLN, TMC6, TRBV5-5, MAN2C1, PTPRC, NPIPB11, PHB1P16,
TRAJ52, RGS11, E2F3P1, PIGG, CHKB, DNAH1, HLA-DRB3, ZC3H12D, ARRDC5, GPR173, TRAJ50, SGSM2, DGKA, AHSA2P, OSBPL7, TMEM175, PTPN2P2, CD37, INPP5D, PSTPIP1, NSUN5P1, AC010086.1, NPIPB3, RP11-611O2.2, CTLA4,
COLQ, RP4-800G7.2, HEATR9, AGER, TRAJ9, RP11-574K11.31, TRAF5, AC139103.1, CERS4, NPIPB5, RBM5, TRBJ1-6, VCPKMT, ARHGEF1, CXCR4, CSF2RB, STRADA, MATCAP1, PI4KAP2, LAT, PRSS46P, CD79A, SYNGAP1, AKNA, LIMD2,
IL11RA, CDK5RAP3, APBB3, NPEPL1, NBEAL2, BTN3A1, KCNAB3, PIK3R6, STARD5, ZMIZ2, CLUHP3, NIBAN3, RP5-966M1.6, DENND4B, SH2B1, CBLN3, CLSTN3, TRAJ55, RP1-229K20.9, ECHDC2, PGAM1P10, TNFRSF13B, IGHV3-33-2, CXCR5, TUBG1P,
DERL3, RNF166, TMPRSS5, TRAJ39, SRRM2, RP11-1277A3.2, KCNIP2, ZFYVE27, TRBV19, TBC1D3I, MCF2L, WDR73, ALKBH6, PPIL2, CCT2, RP11-831F12.3, METTL3, FAM153B, ICOS, RP11-419C5.2, ZNF862, NBPF15, GTF2IP20, HDAC6, MAP3K12

Transcription factor: MYRFL (myelin regulatory factor like)
